# PMC2857179__F1

Organism: Homo sapiens
Source: Harmonizome dataset PFOCR Pathway Figure Associations 2024
Set type: pathway
Association: protein-pathway associations extracted from figures in published literature
Measurement: association by literature curation

Mechanisms and pathways targeted by mutations in MPN (Pathway Figure Optical Character Recognition, )

Genes (10):
- CBL (Cbl proto-oncogene)
- EPO (erythropoietin)
- EPOR (erythropoietin receptor)
- GRB2 (growth factor receptor bound protein 2)
- JAK2 (Janus kinase 2)
- MPI (mannose phosphate isomerase)
- MPL (MPL proto-oncogene, thrombopoietin receptor)
- NF1 (neurofibromin 1)
- TET2 (tet methylcytosine dioxygenase 2)
- TPO (thyroid peroxidase)

Study: PMC2857179
Link: https://pfocr.wikipathways.org/figures/PMC2857179__F1.html
